GO term: muscle structure development
Species: Mus musculus
Database: Gene Ontology annotations
Description: The progression of a muscle structure over time, from its formation to its mature state. Muscle structures are contractile cells, tissues or organs that are found in multicellular organisms.
Identifier: GO:0061061
Parent terms: is a animal gross anatomical part developmental process
Child terms with annotated genes: muscle organ development (287); somatic muscle development (3); muscle cell differentiation (350); myoblast differentiation (43)
Aspect: biological process
Further genes annotated only to more specific terms: 539
Evidence codes: IBA biological aspect of ancestor; IDA direct assay; IEA electronic annotation; IGI genetic interaction; IMP mutant phenotype

Genes annotated directly (7):
- Ark2c (arkadia (RNF111) C-terminal like ring finger ubiquitin ligase 2C): acts upstream of or within, IMP PMID:23610558
- Capn3 (calpain 3): involved in, IMP PMID:18676612
- Col6a1 (collagen, type VI, alpha 1): acts upstream of or within, IGI with Ppif PMID:19293339
- Fkrp (fukutin related protein): acts upstream of or within, IMP PMID:19155270; IMP PMID:20675713; IMP PMID:21224063; IMP PMID:31091146
- Hoxa2 (homeobox A2): involved in, IDA (occurs in facial muscle) PMID:25889273
- Ppif (peptidylprolyl isomerase F (cyclophilin F)): acts upstream of or within, IGI with Col6a1 PMID:19293339
- Selenon (selenoprotein N): acts upstream of or within, IMP PMID:32661288

Genes annotated directly: involved in, IEA (8):
- Scx (scleraxis scleraxis bHLH transcription factor)
- Tcf21 (transcription factor 21)
- Fxr1 (FMR1 autosomal homolog 1)
- Tcf15 (transcription factor 15)
- Svil (supervillin)
- Hand2 (heart and neural crest derivatives expressed 2)
- Msc (musculin)
- Hand1 (heart and neural crest derivatives expressed 1)

Genes annotated directly: involved in, IBA (7):
- Pdlim4 (PDZ and LIM domain 4)
- Pdlim5 (PDZ and LIM domain 5)
- Pdlim3 (PDZ and LIM domain 3)
- Pdlim7 (PDZ and LIM domain 7)
- Pdlim1 (PDZ and LIM domain 1 (elfin))
- Pdlim2 (PDZ and LIM domain 2)
- Ldb3 (LIM domain binding 3)
